Organism: Saccharomyces cerevisiae
Source: YeastEnrichr library GO Biological Process 2018
Set type: genes annotated to a Gene Ontology biological process

Genes (9):
TCM62 IRC25 HSP10 BCS1 POC4 PIM1 YKE2 SBA1 HSP60

Gene set: chaperone-mediated protein complex assembly (GO:0051131)
